# MY-5445

Organism: Homo sapiens
Source: DSigDB
Evidence: ChEMBL activity

Targets (5):
- CYP1A2 (cytochrome P450 family 1 subfamily A member 2): AC50 1258.93 nM
- CYP2C19 (cytochrome P450 family 2 subfamily C member 19): AC50 794.33 nM; Potency 794.3 nM
- CYP2C9 (cytochrome P450 family 2 subfamily C member 9): AC50 3981.07 nM; Potency 3981.1 nM
- HSD17B10 (hydroxysteroid 17-beta dehydrogenase 10): Potency 31622.8 nM
- KDM4E (lysine demethylase 4E): Potency 11220.2 nM
